BCAS3
Homo sapiens, miEAA, NPInter mature

microRNAs (4):
hsa-miR-296-3p, hsa-miR-3184-3p, hsa-miR-423-5p, hsa-miR-212-5p
